Organism: Homo sapiens
Source: Harmonizome dataset Roadmap Epigenomics Histone Modification Site Profiles
Set type: histone modification site profile
Association: gene-histone modification site profile associations by modification of histone near gene in cell or tissue
Measurement: histone DNA-binding by ChIP-seq

Genes (1070):
IZUMO1, NDNF, NUDT14, NKG7, VIM, DRD1, GSC2, SIK2, PPM1M, ST8SIA5, NRP1, ZNF692, PDGFRA, TBKBP1, BNC1, UNCX, MIR203A, HOMEZ, OXCT1, ZNF823, SLIT1, SYT10, KLHL29, DPYS, NSUN4,
C3orf70, TACC1, PIGV, EIF4H, ARMH4, FAM184B, G0S2, CCDC177, SLC4A4, BMPER, UTP11, SLC30A1, LOC554223, THAP2, NFE2, EGFL6, SLC6A11, SSTR1, C2CD4B, ABO, GCM2, GRM8, SMAGP, CD59, DHX58,
RMC1, MAGI2, SEZ6, CYP2G1P, DAB2IP, TGFA, GDF10, IGFBP3, PACS2, NUP35, NMB, NEUROD1, SLC4A11, KCNA4, MIR34B, ARSA, KLF14, NES, CPNE4, FRMD4B, KCNJ8, CWH43, SGO2, SUSD4, DPY19L2P2,
SON, ARL9, MAB21L2, SVEP1, SCTR, DPH3, SNORD116-17, FZD8, NOP9, SMARCA2, GJB6, TNFRSF18, MYL12A, GUCY1A1, NXPH2, OVOL1, FRMPD1, STAMBP, CHST3, MSC, NPL, HOXD8, RNF130, ACAA1, FNDC1,
GAB3, ELAVL3, RASL10A, IRAK2, CFAP77, TSC22D3, LRFN2, SNX16, DPYSL3, GNA14, RASGEF1B, KCNQ5, ADRB1, GLP1R, LUZP2, TTLL11, COL12A1, SHISA3, MATN3, NT5E, CCDC38, CXCL2, GPR27, IFITM1, TUBB6,
LRP4, GPT2, HDAC9, GFI1B, LOC100126784, FAS, PIEZO2, GATA6, MIR3936HG, CDH23, DUSP1, FRMPD4, SNORD42A, BRWD1-AS1, FAM149A, ITGA8, LOC339529, PTH1R, MOS, MARCKS, RSPO1, AEBP1, NKX2-3, IDH2, EFNA2,
SLC10A4, DPYSL2, PGM5, CLDN11, NEFL, MIR1908, GRIN3B, PALB2, SOBP, BAALC, MEOX2, SPDYA, MET, MMP17, HTR1E, PTPRS, TERF2IP, LRRTM1, ALOX15, MRTO4, AADACL4, ADGRD2, SMTNL1, PPP1R3G, AKAIN1,
TTPA, SUSD5, OAS3, CA12, ALOXE3, LONRF2, PDE1C, BHMT, FRMD3, RNF44, TUBA4A, HNF1B, MIR636, SNORD116-5, PRSS3, IER5L, DCLRE1C, ASB13, MIR34C, PCDHGC5, KIRREL3, MYRIP, FGR, EOMES, VWC2,
PPFIA2, TANC1, PTGER3, LINC02897, DCXR, PHF20, TWIST2, GUSBP10, OXT, ASCC3, HS6ST3, LOC392232, ZNF441, FZD1, TMEM209, GALR3, DHDH, SNCAIP, RAMP2, NRDC, CHRNA7, CCDC184, TAOK2, SPEF2, DTX1,
TOP1, IRX3, DGCR2, RBM20, NPNT, NEURL1, RIMBP2, NDUFS8, RET, HIGD1A, OVOL2, COL9A2, CBR3, GPR101, C2orf72, ABHD11, NIN, MIR499A, NCCRP1, ATP6V1C2, RAX, PID1, CPD, MAP7D1, HSPA12A,
CFD, SNORA9, GFER, TSPAN15, NRGN, CNNM2, TDRD10, PRRT3, SRD5A2, CUEDC2, KCNC4, PRRX1, NPBWR1, MIR4456, TMEM26, HES4, CLEC11A, SLC25A38, APOLD1, ZFYVE27, LINGO3, IL20RA, PGM2, CRPPA, DGKD,
BOC, GNAO1, OXLD1, PACC1, SCN5A, DIO3, PTPN3, MIR4260, ANKRD35, ITPRIPL2, CD8A, GPR50, CIMIP6, CRACR2A, PNMA8A, RBM24, GPAT3, CXCL12, CLIC6, ALDH1A3, SORCS1, CLEC4G, SEMA6D, BCL2L10, ADCY5,
CYFIP1, EBF2, DISP2, NPB, ECEL1P2, KRT15, DCTN5, SLC26A4, RGS9BP, ZNF132, HCG4, SNAPC4, CALCB, NR2E1, SGCA, IL10RB, SQOR, HEG1, ARL5C, SLCO4A1, LRTM2, ZFP41, RPL23AP82, UNC5B, PNMA2,
BHLHE23, SCGB1B2P, ANO1, RNF10, CADPS2, CARTPT, AMER2, SPON1, BACC1, EML3, BEND4, TUBA8, TLCD4-RWDD3, MUS81, TMEM123, DUSP8, PTCH1, ZNF318, LHX9, SPHKAP, ZNF800, ZFP37, GDF7, JAK1, SPHK1,
CCBE1, HAND1, FAM43A, NUDT4B, C3orf80, NPFFR1, LOC143666, SEC24A, MYO10, SNTB1, MIR2682, KL, TLR2, GMCL1, DGKI, FMN2, GSTM4, LOC253044, NPY5R, SLC22A17, PLCE1, SNORD116-19, PLXND1, SYCE2, GADD45B,
WNT7A, PCDH17, SHISA6, VPS16, FLNC, LMO1, GPR12, RAB11FIP3, SMTNL2, PIP, PTGDR, DUOX1, SLC5A7, CAVIN1, GUCY1A2, SMIM43, IL6R, CPED1, SURF6, ELF4, RHOB, JUN, RNF157, MAP7D2, SHISA2,
LOC728392, ACO1, RAD54L, HHEX, PALM2AKAP2, ZDHHC14, NMBR, IGFBP2, INHA, DNER, PPP1R2, ZNF287, OPRD1, CATSPERQ, RFPL2, B3GALNT1, SPOCK3, GRIN2A, DCBLD1, GALNT12, SKOR1, NMNAT2, PRRG4, GHSR, ACHE,
HBA2, GEMIN7, DMRT3, C8orf34, BLVRB, ULK2, HNRNPA1, TPPP, VEGFC, SLC27A2, RBM15, ICAM1, EPB41L4A, LOC100287846, CCDC185, ADGRE3, SLC4A9, AGAP11, ANKRD18DP, PRKCB, MPPED1, SLC45A4, RNF149, MADCAM1, GIPC2,
HTR5A, LDHA, IGFBP7, RORA, NPY, ASPNAT, TBXT, ZNF804A, CD34, RIPK4, TNFAIP3, MIR203B, SLC16A11, ISM2, ACVR1B, BHLHE41, MIR193A, CLEC2L, DLL3, CHRDL2, RASD1, MCC, SUSD1, MOXD1, RELN,
AFG3L1P, COL24A1, SLC30A4, SEC22A, LOC100128239, LOC644189, RUBCNL, CCDC126, CAPN5, SGCZ, RDH10, MAP1A, MIR1179, KLK1, CACNA1E, FOXN4, ATP8B1, CHAD, MARCHF9, CALB2, PCGF1, MIR499B, RIBC2, SCIN, UBE2Q2,
MLPH, DEGS2, CCDC50, TNFRSF1B, ALKAL2, CNTNAP5, C11orf87, KLF4, TRPC6, PABIR1, RNPEPL1, PSAP, FBXO39, PRR29, PTGDR2, PCDHB1, SHISAL2A, BMP2, CLMN, LOC284798, GABRA5, RAPGEF5, STXBP6, GAD2, HCN4,
KCNIP4, NID1, ONECUT3, EYA2, GRIN2D, GLIS1, LAD1, CDH22, SPRTN, DHX40, SDF2L1, MT1JP, CDH6, OSR2, LDLRAD3, KCNQ4, KLHDC1, KIAA1755, LOC283856, MOGAT2, RILPL2, FUT2BP, TRIM36, GTPBP2, TMEM151B,
CASR, NGF, FNDC5, NPAS1, COL4A4, DHRS1, ALOX12, CHCHD10, CCDC170, COL4A3, C1QL3, ST3GAL6, KCNK13, TAPBPL, GART, CEBPA, SHC2, ABTB2, VSIR, ADAMTS17, RGS17, SYNE3, BDKRB2, VIPR2, C1QL1,
MIR4727, MIR4801, TTLL3, ALDH1A2, JCAD, TNFAIP8, LOC284933, TNFRSF10C, TMEFF2, MPZL2, HNRNPUL1, BTG2, TACR3, LRRC73, LYPD6B, ZNF648, DUOXA1, RGS7BP, RBP7, LGR5, TIAM1, SHE, DLK1, CCDC85B, SNORD28,
MCEMP1, ST3GAL1, C2CD4D, TESC, PTPN18, SEC24C, EVA1C, SLC22A23, ARAP1, CLXN, ACADL, C3orf36, SH3PXD2B, IL1RAP, THBS3, RIPOR2, NPHS2, NCR3LG1, OTULIN, CTNND2, DOCK10, ADCY1, KLF6, PTPRT, SEMA6C,
CYP2J2, AK7, NICOL1, FAM20C, LRRC38, WNT3A, EFNB2, FAM81A, SFXN3, SLC1A1, NFATC1, SNORD83A, MIR503, EPHA5, LOC100129931, GYPC, FBXW11, CERKL, KBTBD11, CAST, SCUBE2, SGPP1, ADORA1, SLC30A2, PDZD7,
CACNG4, KCND3, MDGA1, SLC7A14, OSMR, DSC3, DUSP26, DGKZ, CCDC137, ZNF365, PCSK9, KCNV1, TTC21A, FBXO2, HTRA1, PRSS56, SNORD115-6, INPP4B, SEC14L3, PIK3R5, MTNR1B, PLPP4, FGF18, GREM1, OXNAD1,
HNRNPA1P10, FRRS1L, SETD5, FERD3L, ACSL6, TMEM215, FBXL14, PENK, PROP1, RASD2, GBA1, MIR4683, SLC32A1, SLC24A3, GALNT18, CLIP3, EXOC8, HS3ST6, FBP1, PPP1R13B, FGFR3, NEURL1B, TRIM25, ZNF563, GANC,
CXCR4, EDARADD, SLC1A4, SHISAL2B, ANKRD34C, NUDT18, RHBDF2, GPM6A, LHCGR, DCAF6, RUSC1-AS1, TF, BBS5, CTHRC1, PLPPR1, PDE8B, GID4, PCSK6, SLC66A2, SLC35D3, NGFR, MIR4792, VTRNA2-1, CHSY3, MIR26A2,
RNF212, LGI2, MINAR1, PPM1K, GGPS1, GNG2, NIM1K, LOC375196, HIC1, GORASP1, KRTDAP, INA, ANKH, CAMK2N2, SLCO5A1, ROM1, SH3GL2, RUBCN, USP5, CHST1, CELF3, ACTL6B, ZNF584, XYLT1, SRCIN1,
EPS8, RPRML, CIITA, FGF4, SMOC2, RITA1, YAF2, SLC16A3, ZFHX4, PODN, PDZRN4, PROK2, ARID4B, ZNF512B, HTR7, KDM3B, TENT5A, CALCA, SNORD105, NKX6-2, MFSD11, SLC47A1, MGC16275, AMER3, DYNC1I1,
KCNS2, MIR4281, MIR299, NUDT4, WDR72, FOXI2, POPDC1, MYL6B, ILDR2, D2HGDH, GALNTL6, GAL, TLR5, GPRC5C, CYBRD1, KLHL35, RSPO3, LRP2, ATPAF2, SUN5, EPAS1, PLCXD3, MIR497HG, LINC00473, CHST8,
SMOC1, HPCA, YOD1, DEGS1, CDC45, IGDCC4, GGTA1P, AKR7A3, BMP3, NOS1, LINC03042, ST8SIA1, CENPBD1P, MIR3197, DDAH1, SIX6, OPALIN, PRPH, EPHA6, PTPMT1, CNGA3, CDC27, ATP8A2, SMC1B, PRKD1,
DCC, SLC6A4, HOXB5, CDH13, ATP10A, OSBPL3, ESX1, BCL7A, ARHGEF7, ADCYAP1, RAB20, IER5, EDDM3B, TTBK1, KLHL26, LINC00475, PHOX2B, CHN2, C7orf57, SLC9A2, FAM133B, C9orf50, MIR128-2, GSG1L, CECR7,
RGS11, LOC284395, MNX1, GPR150, ADAM12, MYO5A, BCL6B, RGMA, GRM7, HPGD, BMI1, GSDME, TLL1, SHANK3, SLC31A2, LEF1, KLHL22, ATRNL1, ASIC3, SLC16A8, DKK2, CHST2, MECOM, GNG13, ENHO,
ANPEP, FLVCR2, CPT2, ANKRD30B, NRIP3, SLC30A10, LHFPL3, COL27A1, CLVS2, SLC9B2, NRCAM, NBPF15, NIPSNAP2, SLC13A5, RYR2, PRRX2, LOC100288974, MAP3K8, NIBAN1, TTYH2, FRS3, SRSF12, LOC643339, TRHDE, NECAB1,
UBE2QL1, GABBR2, TAFA4, KCNA3, MIR551A, KARS1, TOMM20L, ADM, RPP25, SACK1A, MESP2, MRPL40, GPD1L, GRIK1, NEIL1, KCNJ12, ANKRD27, CWC25, MIR1258, DGKK, SLC37A1, OTOP1, DOCK8-AS1, LDB3, INKA1,
SLC18A3, PCSK5, SOX3, LAMA3, PROM1, MIR208A, TMEM132C, SOCS3, RFTN1, CALCR, POU3F1, RETREG1, GPR158, ZNF853, RXRG, NALCN, SLIT3, AKR7L, DGKG, NEBL, REM1, LINC00229, KCNJ3, MAD2L1BP, KLF5,
TRPC3, SP9, ENPP4, DOC2B, RHOBTB3, MAN2A2, HSPA4L, CSPG5, LDLRAD4, MT3, ADAP2, ARHGAP29, FARP1, CCNA1, C10orf88, CELSR1, RGCC, GSTO1, RHBG, NEGR1, TMEM176B, CDHR1, KIR3DX1, GRIN3A, CMPK2,
GRP, LRAT, ACCSL, DDIT4, SERTAD4, GPR155, CTDSP1, RASSF5, LINC00304, PAQR9, BDNF, BCL3, UBR4, MATN2, IFIT5, LOC440600, ADORA2B, AMIGO1, RIPPLY2, RBCK1, TACSTD2, HERPUD2, ZFPM2, TBC1D30, PDE10A,
RANBP9, FUT4, ABCA5, EMC10, LHX1, PADI2, ACTA1, FBN1, TRIM47, CXCL16, EIF4E3, SMO, CHST11, THBS4, GPR6, PLEKHA2, PDX1, B3GNT4, ANKRD33B, TBP, RUNDC3B, ZMYND15, PLLP, GPR39, IRAK3,
PHYHIP, STC2, ZSWIM6, MLLT3, KAT2B, EYA4, TSPO, GAB4, TCAP, YES1, SLC46A2, CLDN5, FAM162B, ONECUT2, RPRD2, EIF5A2, RTN4RL2, HTR2C, ANKS3, IL11, IKZF1, STUM, TRPA1, TNFRSF13C, NEFM,
LOC407835, EXOSC4, KLHL1, MGLL, MCMDC2, MIR1-1HG, PLPPR4, ROCK1P1, PPM1L, SH2D7, ALOX5, ARHGAP22, DAAM2, MEGF9, ENOX1, TSPAN33, PRCP, PCED1A, DBNDD2, SLC22A16

Gene set: H3K27me3_iPS DF 19.11
